ventral wall of dorsal aorta
Danio rerio, FishEnrichr library Anatomy GeneRIF Predicted zscore

Set type: genes predicted for the term from their co-expression with genes already linked to it

Genes (21):
pak2a, yap1, aqp1a.1, mtrex, wls, ddx39ab, slc2a10, ak2, rbmx, gpc4, dvl2, fbl, sec61a1a, crip2, fn1a, tp53, fzd2, sec13, dusp6, rac1a, ehd1b
